Set: BIOCARTA_IL17_PATHWAY
Species: Mus musculus
Database: MSigDB 2026.2.Mm, BioCarta pathways
Description: IL 17 Signaling Pathway. Inflammation is a complex response involving many different cells and signaling molecules, including the secretion of the cytokine IL-17 by activated T cells. IL-17 secretion is restricted to specific subsets of T cells but the receptor for IL-17 is widely expressed throughout the body, including fibroblasts and epithelial cells. Inflammatory responses involving IL-17 probably contribute to arthritis, asthma, skin immune reactions and autoimmune disorders. Fibroblasts and other cells stimulated by IL-17 are induced themselves to secrete inflammatory and hematopoietic cytokines, including IL-6, IL-8, G-CSF and Stem Cell Factor (SCF). These cytokines in turn provoke a range of activities, including the stimulation of neutrophil proliferation and differentiation.

Members (13):
- Il3 (interleukin 3)
- Cd3g (CD3 antigen, gamma polypeptide)
- Cd247 (CD247 antigen)
- Cd3d (CD3 antigen, delta polypeptide)
- Cd34 (CD34 antigen)
- Cd8a (CD8 subunit alpha)
- Cd3e (CD3 antigen, epsilon polypeptide)
- Il6 (interleukin 6)
- Cd2 (CD2 antigen)
- Kitl (kit ligand)
- Cd4 (CD4 antigen)
- Csf3 (colony stimulating factor 3 (granulocyte))
- Il17a (interleukin 17A)
